Disease: retinitis pigmentosa 51
Species: Caenorhabditis elegans
Database: Alliance of Genome Resources disease annotations
Description: A retinitis pigmentosa that has material basis in mutation in the TTC8 gene on chromosome 14q31.
Identifier: DOID:0110398
Synonyms: RP51
Parent terms: is a retinitis pigmentosa
Evidence codes: IEA electronic annotation

Associated genes (1):
- bbs-8 (Tetratricopeptide repeat protein 8): implicated via orthology, IEA based on TTC8 (Hsa)
